Organism: Danio rerio
Source: Gene Ontology annotations
Aspect: molecular function
Evidence codes: IDA direct assay

Genes annotated directly (1):
- taar12h: enables, IDA PMID:26519734

GO term: 2-phenylethylamine receptor activity
Combining with the biogenic amine 2-phenylethylamine to initiate a change in cell activity.
Identifier: GO:1990080
Synonyms: beta-phenylethylamine receptor activity
Parent terms: is a G protein-coupled amine receptor activity
